microRNA set: testosterone dehydrogenase [NAD(P)] activity (GO:0030283)
Species: Homo sapiens
Database: miEAA, GO Annotations indirect mature

microRNAs (10):
- hsa-miR-124-3p
- hsa-miR-181a-5p
- hsa-miR-196b-5p
- hsa-miR-210-3p
- hsa-miR-320a-3p
- hsa-miR-335-5p
- hsa-miR-34a-5p
- hsa-miR-518c-3p
- hsa-miR-877-3p
- hsa-miR-92a-3p
